# regulation of response to type II interferon

Organism: Bos taurus
Source: Gene Ontology annotations
Aspect: biological process
Evidence codes: IEA electronic annotation

Any process that modulates the rate, frequency or extent of a response to type II interferon (interferon-gamma). Response to interferon gamma is a change in state or activity of a cell or an organism (in terms of movement, secretion, enzyme production, gene expression, etc.) as a result of an interferon-gamma stimulus.

Genes annotated directly (1):
- PARP9 (poly(ADP-ribose) polymerase family member 9): involved in, IEA

Further genes annotated to more specific terms (6):
CDC37, NLRC5, OTOP1, PARP14, PTPN2, TXK

Identifier: GO:0060330
Synonyms: regulation of response to immune interferon; regulation of response to type II IFN
Parent terms: is a regulation of innate immune response; is a regulation of response to cytokine stimulus
Regulates: regulates response to type II interferon
Child terms with annotated genes: negative regulation of response to type II interferon (3); positive regulation of response to type II interferon (3); regulation of type II interferon-mediated signaling pathway (7)
